Organism: Candida parapsilosis CDC317
Source: Gene Ontology annotations
Aspect: molecular function
Evidence codes: IEA electronic annotation

Genes annotated directly (1):
- CPAR2_101570: enables, IEA

GO term: protoheme IX farnesyltransferase activity
Catalysis of the reaction: protoheme IX + (2E,6E)-farnesyl diphosphate + H2O = heme O + diphosphate.
Identifier: GO:0008495
Synonyms: haem O synthase activity; heme A:farnesyltransferase activity; heme O synthase activity; protohaem IX farnesyltransferase activity
Parent terms: is a prenyltransferase activity
